# hereditary spherocytosis type 2

Organism: Caenorhabditis elegans
Source: Alliance of Genome Resources disease annotations
Evidence codes: IEA electronic annotation

A hereditary spherocytosis that has material basis in an autosomal dominant mutation of the SPTB gene on chromosome 14q23.3.

Associated genes (1):
- unc-70 (Spectrin beta chain): implicated via orthology, IEA based on SPTB (Hsa)

Identifier: DOID:0110917
Synonyms: HS2; SPH2; Spherocytosis, Type 2
Parent terms: is a autosomal dominant disease; is a hereditary spherocytosis
